interleukin-15 receptor binding
Bos taurus, Gene Ontology annotations

Binding to an interleukin-15 receptor.

Identifier: GO:0016170
Parent terms: is a cytokine receptor binding
Aspect: molecular function
Evidence codes: IEA electronic annotation

Genes annotated directly (1):
- SYK (spleen associated tyrosine kinase): enables, IEA
